# lung small cell carcinoma

Organism: Xenopus tropicalis
Source: Alliance of Genome Resources disease annotations
Evidence codes: IEA electronic annotation

A lung carcinoma that has material basis in primitive-appearing cells that are smaller than normal cells and is located in the lung.

Associated genes (50):
- acvr1b (activin A receptor type 1B): implicated via orthology, IEA based on ACVR1B (Hsa)
- apoa1 (apolipoprotein A-I): marker via orthology, IEA based on APOA1 (Hsa)
- atm (ATM serine/threonine kinase): implicated via orthology, IEA based on ATM (Hsa)
- atrx (ATRX chromatin remodeler): implicated via orthology, IEA based on ATRX (Hsa)
- axin2 (axin 2): implicated via orthology, IEA based on AXIN2 (Hsa)
- bcl2 (B-cell CLL/lymphoma 2): implicated via orthology, IEA based on BCL2 (Hsa)
- ccnd1 (cyclin D1): implicated via orthology, IEA based on CCND1 (Hsa)
- cdkn1b (cyclin-dependent kinase inhibitor 1B (p27, Kip1)): marker via orthology, IEA based on CDKN1B (Hsa)
- chrna3l (cholinergic receptor, nicotinic alpha 3 like): marker via orthology, IEA based on CHRNA3 (Hsa) | implicated via orthology, IEA based on CHRNA3 (Hsa)
- chrna5 (cholinergic receptor nicotinic alpha 5 subunit): marker via orthology, IEA based on CHRNA5 (Hsa)
- chrna9 (cholinergic receptor, nicotinic alpha 9): implicated via orthology, IEA based on CHRNA9 (Hsa)
- chrnb4 (cholinergic receptor, nicotinic beta 4): marker via orthology, IEA based on CHRNB4 (Hsa)
- csf1r (colony stimulating factor 1 receptor): marker via orthology, IEA based on CSF1R (Hsa)
- cyp24a1 (cytochrome P450 family 24 subfamily A member 1): implicated via orthology, IEA based on CYP24A1 (Hsa)
- e2f1 (E2F transcription factor 1): marker via orthology, IEA based on E2F1 (Hsa) | implicated via orthology, IEA based on E2F1 (Hsa)
- eef2 (eukaryotic translation elongation factor 2, gene 1): marker via orthology, IEA based on EEF2 (Hsa)
- eef2.2 (eukaryotic translation elongation factor 2, gene 2): marker via orthology, IEA based on EEF2 (Hsa)
- fat1 (FAT atypical cadherin 1): implicated via orthology, IEA based on FAT1 (Hsa)
- foxa1 (forkhead box A1): marker via orthology, IEA based on FOXA1 (Hsa)
- grp (gastrin releasing peptide): marker via orthology, IEA based on GRP (Hsa)
- hbe1 (hemoglobin subunit epsilon 1): implicated via orthology, IEA based on HBB (Hsa)
- hbe1.2 (hemoglobin subunit epsilon gene 2): implicated via orthology, IEA based on HBB (Hsa)
- hbg2 (hemoglobin subunit gamma 2): implicated via orthology, IEA based on HBB (Hsa)
- hsp70 (heat shock 70kDa protein): implicated via orthology, IEA based on HSPA1B (Hsa)
- hspa1b (heat shock protein family A (Hsp70) member 1B): implicated via orthology, IEA based on HSPA1B (Hsa)
- hspa1l (heat shock protein family A (Hsp70) member 1 like): implicated via orthology, IEA based on HSPA1B (Hsa)
- itgb1 (integrin subunit beta 1): marker via orthology, IEA based on ITGB1 (Hsa)
- kdm6a (lysine demethylase 6A): implicated via orthology, IEA based on KDM6A (Hsa)
- kmt2d (lysine methyltransferase 2D): implicated via orthology, IEA based on KMT2D (Hsa)
- lama3 (laminin subunit alpha 3): implicated via orthology, IEA based on LAMA3 (Hsa)
- lamb3 (laminin subunit beta 3): implicated via orthology, IEA based on LAMB3 (Hsa)
- lamc2 (laminin subunit gamma 2): implicated via orthology, IEA based on LAMC2 (Hsa)
- LOC100486598 (exportin-5): implicated via orthology, IEA based on XPO5 (Hsa)
- LOC101735171 (hemoglobin subunit beta-2): implicated via orthology, IEA based on HBB (Hsa)
- max (MYC associated factor X): implicated via orthology, IEA based on MAX (Hsa)
- mthfr (methylenetetrahydrofolate reductase (NAD(P)H)): implicated via orthology, IEA based on MTHFR (Hsa)
- mtor (mechanistic target of rapamycin kinase): implicated via orthology, IEA based on MTOR (Hsa)
- pbrm1 (polybromo 1): implicated via orthology, IEA based on PBRM1 (Hsa)
- pik3r1 (phosphoinositide-3-kinase regulatory subunit 1): implicated via orthology, IEA based on PIK3R1 (Hsa)
- ptk2 (protein tyrosine kinase 2): marker via orthology, IEA based on PTK2 (Hsa) | implicated via orthology, IEA based on PTK2 (Hsa)
- rad52 (RAD52 homolog, DNA repair protein): implicated via orthology, IEA based on RAD52 (Hsa)
- rarb (retinoic acid receptor beta): implicated via orthology, IEA based on RARB (Hsa)
- rictor (RPTOR independent companion of MTOR, complex 2): marker via orthology, IEA based on RICTOR (Hsa)
- skp2 (S-phase kinase-associated protein 2, E3 ubiquitin protein ligase): marker via orthology, IEA based on SKP2 (Hsa)
- tp73 (tumor protein p73): implicated via orthology, IEA based on TP73 (Hsa)
- trpa1 (transient receptor potential cation channel, subfamily A, member 1): marker via orthology, IEA based on TRPA1 (Hsa)
- XB5745823 (uncharacterized XB5745823): implicated via orthology, IEA based on HBB (Hsa)
- XB5857568 (provisional ortholog of apolipoprotein A1): marker via orthology, IEA based on APOA1 (Hsa)
- xpo5 (exportin 5): implicated via orthology, IEA based on XPO5 (Hsa)
- xpo5.2 (exportin 5, gene 2): implicated via orthology, IEA based on XPO5 (Hsa)

Identifier: DOID:5409
Synonyms: oat cell carcinoma of lung; oat cell lung cancer; small cell cancer of the lung; small cell carcinoma of lung; small cell lung cancer; small cell neuroendocrine carcinoma
Parent terms: is a small cell carcinoma; is a neuroendocrine carcinoma; is a bronchus carcinoma; is a lung carcinoma
